microRNA set: positive regulation of synapse maturation (GO:0090129)
Species: Mus musculus
Database: miEAA, GO Annotations indirect mature

microRNAs (22):
mmu-miR-122-5p, mmu-miR-129-5p, mmu-miR-136-5p, mmu-miR-149-5p, mmu-miR-200c-3p, mmu-miR-210-3p, mmu-miR-297a-5p, mmu-miR-297b-5p, mmu-miR-297c-5p, mmu-miR-466d-5p, mmu-miR-466h-5p, mmu-miR-466i-5p, mmu-miR-466j, mmu-miR-466k, mmu-miR-466l-5p, mmu-miR-466m-5p, mmu-miR-466n-5p, mmu-miR-5101, mmu-miR-592-5p, mmu-miR-669m-5p, mmu-miR-669n, mmu-miR-758-3p
